# PRMT7

Organism: Homo sapiens
Source: Harmonizome dataset Pathway Commons Protein-Protein Interactions
Set type: interacting protein
Association: protein-protein associations from low-throughput or high-throughput protein-protein interaction data
Measurement: association by data aggregation

protein arginine methyltransferase 7. Arginine methylation is an apparently irreversible protein modification catalyzed by arginine methyltransferases, such as PMT7, using S-adenosylmethionine (AdoMet) as the methyl donor. Arginine methylation is implicated in signal transduction, RNA transport, and RNA splicing (Miranda et al., 2004 [PubMed 15044439]).[supplied by OMIM, Mar 2008] (NCBI Entrez Gene Database, 54496)

Genes (17):
- CTCFL (CCCTC-binding factor like)
- DIO3 (iodothyronine deiodinase 3)
- H2AC20 (H2A clustered histone 20)
- H3-5 (H3.5 histone)
- H3C15 (H3 clustered histone 15)
- H3C2 (H3 clustered histone 2)
- H4C6 (H4 clustered histone 6)
- HNF4A (hepatocyte nuclear factor 4 alpha)
- MNDA (myeloid cell nuclear differentiation antigen)
- PIK3CG (phosphatidylinositol-4,5-bisphosphate 3-kinase catalytic subunit gamma)
- POT1 (protection of telomeres 1)
- PRDM1 (PR/SET domain 1)
- SNRPB (small nuclear ribonucleoprotein polypeptides B and B1)
- SUMO1 (small ubiquitin like modifier 1)
- UBC (ubiquitin C)
- UTRN (utrophin)
- ZBTB24 (zinc finger and BTB domain containing 24)

Link: http://www.ncbi.nlm.nih.gov/gene/54496
